PMC8927149-41419 2022 4666 MOESM8 ESM.xlsx-UP CONCvsDNT WT-2000-2020 QIAGEN All Rights Reserved
Homo sapiens, Enrichr library Rummagene signatures

Study: PMC8927149
Set type: gene sets mined from supplementary tables of open-access papers
Resource: https://rummagene.com/

Labelled up (1160):
BACH1, DUSP1, PLA2G2D, WDTC1, ATP7B, SBDS, CYP7A1, SCD, LEPR, BMP4, CXCL12, CCR1, BMPR2, GNL3L, GRB2, SLC6A4, ETV5, MXI1, PIK3CG, SPI1, GSK3B, TNFRSF10A, CD9, GFI1, NR1I2,
ATF4, CREBBP, NUPR1, TAF6, IRS1, PTHLH, ETV3, PURA, SELENOS, HOXA9, CREB3, MPZ, TFAP2A, RIC3, KLF2, GNAQ, IFNA5, MRTFB, SOAT1, CDH2, HOXD3, HRG, CCL11, NFKBIA, PLG,
RHOH, IKZF1, POSTN, RIGI, PKD1, LGALS1, PYCARD, CXCL13, PRDM16, PML, CSH1, INS, ACTL6A, FOSL2, COL18A1, IL9, MDM4, CCL3, FOXM1, GABBR2, LONP1, ORMDL3, TNFSF13B, CCND1, ELL,
SYK, IFNA10, TRAF1, AQP7, POU3F2, TSC22D3, NOS2, LEP, MET, P2RY2, GPD1, HSPA9, CCN1, KLF6, FA2H, ABCD1, EBI3, NOTCH3, RNASE2, GHRL, BCL2L1, IL4, ABCB4, ACACB, NOTCH1,
MTPN, TRBC2, CDKN2A, SRC, PPP1R13L, MED1, TRIM29, PPM1D, ACP1, HIC1, KCNIP3, FOXC1, FASN, IRAK4, ASCL1, PTH1R, DUSP4, BCL6, ULK1, RELB, WT1, TGFBR2, DNAJC3, HIF1A, PDPK1,
ADORA2B, PADI4, SMAD7, DYRK1B, PTX3, THRB, XIAP, MAP3K8, CXCL3, NFYA, REL, SHC1, NR1H2, ETS2, ADCYAP1, ITGA5, BRD2, UBE3A, MAPKAPK3, ATM, STAT5B, SP1, DDX5, VIP, JUNB,
ERN1, TP73, OPRM1, FGFR1, BATF2, ZMPSTE24, OSM, MTA2, CTF1, BIRC5, C5, DDB2, ESR1, PCYT1A, SPHK2, TAOK2, INSR, MAP2K1, AGER, NMNAT1, TRADD, PPARGC1A, PEX5L, EEF1A2, CSTB,
H4C2, TFRC, APAF1, DDIT3, POMC, PPARA, MBTPS1, FLT1, DRD2, DPP10, SETD2, LIMK1, UIMC1, SLC39A8, KLB, FOSL1, MFGE8, KLF11, PDE4D, PPP1R13B, SPRY1, AQP7P3, VEGFA, CCL2, SOX4,
TRAF7, IL18, NR1H3, SMAD4, HNF4A, USF2, DYSF, IFNA17, NPC1L1, IL6, PLP1, PRKCB, PAX6, RETN, PRKCQ, PTAFR, CERS6, RUNX1, AKT1, SOX2, MAP3K1, JUN, CXCL1, ATN1, SPRED2,
FFAR3, NANOG, MIF, PTGES, TRPV1, VCP, PARP9, TNFSF11, CHRNA7, BTK, NFATC2, CCL5, FOSB, MMP9, RAPSN, KMT2A, SNW1, NFIC, JUND, ITGB1, F2R, MMP2, OGA, N4BP1, PHB2,
H4C15, CSNK2A3, KIT, ATG16L1, OSCAR, RANBP9, GSTP1, KLF5, DDB1, ZBTB17, FKBP1A, CCN5, COL1A2, UGCG, SMAD5, TAB1, KRT14, PTPN11, NFKB1, LPL, HNF1B, IFNA7, PDE3A, PLAUR, ZNF106,
NPPB, GATA4, EIF2A, SUV39H1, SIRT2, BCAS2, TSLP, GNA12, EIF4EBP1, IRF1, RHOC, TSC2, PDGFRA, SNAI1, OSMR, PPP3CB, PARG, BCL11A, ELAVL3, FES, DAXX, MTF1, IFNA1, FSHR, BID,
SLC39A4, YWHAQ, DICER1, PRKCE, PSEN2, ITGB1BP1, MECP2, F2RL1, ULBP2, PHF21A, RPS6KB1, NPSR1, EP300, MAPK15, NR5A2, POR, RARB, CSF2, NR3C2, TRBC1, IL15, H4C16, H4C3, BRCA1, THPO,
C3, DAB2IP, DRD1, EGR3, FBXW7, SKI, SIN3B, PDCD4, U2AF2, KITLG, FADD, STAT6, BMP7, MAP2K3, SCP2, TAC1, REST, FGF13, CYP1B1, ATOH7, NPC1, IKBKG, GNE, TNKS, TP63,
TDO2, UCP1, ANGPT2, TOPBP1, NEUROG1, CAT, MYOCD, YBX1, HIVEP3, PSEN1, SMARCD3, NUMB, UBQLN1, AFF4, DACH1, RUNX2, IL13, CRYAB, ADIPOQ, CD40LG, CD38, IL2RA, ERBB3, PIK3R1, ADRA1A,
FGF7, GPR42, ATP8A2, TNFRSF10B, PROKR1, EIF4E, IL10RA, CSHL1, HOXA1, NF2, NAGLU, CALCA, TET2, CERS2, ESRRA, WNT3A, PDYN, RARA, CTNNB1, SMAD1, TNFSF10, RAC1, FGF4, NR2E1, PDPK2P,
RNF139, SND1, PROX1, CCL1, MYBL2, STAT5A, TWIST1, MTOR, GAL, CBL, HRAS, LRP1, IRS2, MYOC, HOXB4, ABL1, EBF1, RHO, AREG, MKNK1, OBSCN, LEF1, SRF, ELN, IL9R,
FOXO1, MAPK3, SMAD2, IL7R, IL10, FGF1, ST8SIA1, ALOX5, EPOR, MVP, IFNL1, FOXO3, SQSTM1, DBI, EGR4, AZGP1, DNMT3B, PHF1, INSIG2, NCOA1, BCL10, ANXA2P2, GNAS, AKT2, ADRB3,
BTC, TLR9, REV1, SOD2, KRAS, CACNB4, PMEPA1, ERG, CNOT6L, ELOVL2, RGS2, MAPK9, CHRNB2, ID2, MNT, IGF1, PDE5A, PCDH11Y, SATB2, PPP2R2C, GFI1B, KDR, IL12A, MAP3K12, ID3,
TP53, IGF2, PNPT1, RORC, TREM1, SH3GLB1, RASSF3, RXRA, ZNF148, JAG1, MMP12, TRIM33, HNRNPAB, TGFB1, PTPN6, RBM3, CD2AP, H4C11, IFNG, GLI2, AMBP, STRAP, ICMT, PSMD14, S100B,
GPR34, APOA1, IL24, APP, SCAP, LAMA5, IFNA16, WNT5A, SAFB, CCL8, TICAM1, FUT4, NFIL3, RPL22, FAT1, TGM2, FOXO4, CX3CL1, ABCA1, INHA, TNF, HMG20B, CD14, H4C13, EPHB4,
PCDH11X, SPDEF, PPM1B, IFI30, POU2AF1, HEXIM1, STAT3, FGF19, POU2F1, AATF, ERBB4, CCL13, LPIN1, MEF2C, CRTAP, BRCA2, GLI1, AIP, TAL1, ESR2, RGS10, NKX2-1, LRPAP1, MAPK8IP3, NFE2L2,
KDM5B, TFPI, RXRB, ELK1, ULBP3, RAD21, HSD11B1, CHEK1, FGF10, SLC13A1, TLR2, PODXL, IKBKB, CYBA, GTF3A, SPIB, BRAF, PRPF19, IFNA13, ARRB1, IDO1, PTGS2, USP22, PDLIM2, TCF3,
TOR1A, RICTOR, SPTAN1, CD5, PTEN, GNRH1, SP3, SLC25A13, NRIP1, MAP2K6, IL1B, BMP6, TNFRSF1B, ALB, EGR2, NIBAN2, AFP, EOMES, FOXG1, PIAS2, CYP51A1, IFNB1, RLIM, H4C14, SSRP1,
SIN3A, MTA1, LYN, GAPDH, RTN4, MAPK14, HOXA7, EPAS1, SLU7, H4C6, PTH, CBX2, IL2RB, BCL2, TBX21, EED, LDLR, TLX1, FBXO42, SH3TC2, TLE1, IL21, GPR37, IL2RG, FLT3,
STK11, CSF1R, LIPE, POU4F1, GALNS, AHR, DMP1, CSF1, ATIC, IFNA14, BCL6B, GCLC, ZNF217, ERCC1, LMO4, NUMBL, NCSTN, NTRK2, CD160, AXL, CXCL2, WWTR1, ZMIZ2, ZNF451, IRF4,
NCOR2, SAMD4A, SLC16A2, SOX9, IFNA6, ELOVL5, ANXA5, TEAD4, AKAP5, SYVN1, TRB, ADRB2, IFNAR1, SOCS6, IFNA4, VEGFB, PRKCA, CHRM3, SUZ12, RAF1, XRCC5, BHLHA15, HDAC3, PAF1, KHDRBS2,
HSP90AA4P, CSF3, IFNA8, ASS1, MAPKAPK2, CXCR4, EIF2AK3, GDNF, NRAS, ATP2A1, NPM1, DHPS, LCK, PPARD, FKBP8, EHF, CTH, PTTG1, TXN, IL6R, UACA, STK40, NTRK1, FOLR1, NR0B2,
AR, TNFRSF8, UBA6, ATF3, NKX2-3, RUNX3, CREB1, TAF4, HSF4, ING2, SREBF1, BMP2, ZFP36, EZH2, FOXA1, JAG2, CRH, IL3, HMGA1, SPHK1, CIP2A, TNFRSF10C, CHD4, GCG, PIM1,
SGK1, PRAG1, TLX3, IL20, NTF3, CEBPD, ZFYVE16, AGPAT2, DNTTIP1, TNFRSF1A, PAK1, EIF2AK2, ULBP1, MFSD2A, XDH, BDNF, IL12B, HOXA3, PDX1, CD40, TBXT, IRAK3, TSC1, ALDH2, ATF2,
F2, SIRT6, JAK2, ACOX1, SDC1, CFTR, KCNK9, CREM, NFASC, ERBB2, TCL1A, MUC1, NCOR1, SCUBE3, AGTR1, BAIAP2, CSH2, HSP90AA1, ADAM10, ADGRF5, FCGR1BP, CCT5, NGFR, RBPJ, HIPK2,
IRF7, NT5E, NR4A1, MAX, H4C12, PARP1, NR6A1, TIMP1, GNB2, STAT4, CLTC, TBP, FMR1, MAPT, PRDM5, TWIST2, NPC2, IGFBP7, GAS6, IL27, ZBTB33, CDK9, ELAVL1, EZR, HDAC1,
RNASE3, GH1, DIO2, BAG1, EDN1, CYLD, CIITA, PTBP1, TBX2, AQP7B, STAT1, VTN, HMGB1, CD28, PDE3B, CACNA1A, HOXB13, NDP, SCARB1, SFN, HDAC4, IL17A, CBX1, IL17B, FEZF2,
CHRFAM7A, SNAI2, ADORA1, DDX17, IL19, CEBPG, APOE, IFNA2, LHCGR, LIF, NANOGP8, BAX, SRSF3, EEF1A1P5, DLX3, TDG, RPS6KA4, MYOD1, AKIRIN2, BAG6, NTRK3, IKBKE, TRA, BANP, HDAC6,
PRKACB, POU2F2, CPE, TNFRSF10D, PIAS1, FOXP3, MAP3K5, NR3C1, NFIX, EGF, GDF2, IFNLR1, CNOT6, PDE8A, ZEB2, FDFT1, PPP5C, FOS, SOCS1, RARG, ACVRL1, ADRA1B, IL11, H4C8, PDE4B,
CHRNA4, ADA, SLC9A3, EPO, ANXA2, USF1, PELP1, SMAD3, CEBPB, RCOR2, EGR1, RASSF1, PRKACA, HSPH1, IL1RN, TRH, B4GALNT1, PTGER3, CCL3L3, MAP3K7, RIPK2, GNAI3, PROCR, A2M, MRTFA,
KDM2B, HNRNPK, KCND3, SIRT1, EREG, CYP1A1, SOD1, CD44, PRKCZ, KLF4, BCL2L11, ADORA2A, HES1, PRDM1, S100A10, GH2, FANCC, FGF2, IL2, PPP3CA, ITK, PIK3CA, CSNK2A1, KDM3A, RC3H1,
CYB5R4, ATP1A1, F7, WNT1, GATA1, ERBIN, TGFA, H4C4, PLAG1, CTSG, CHD3, PGR, RELA, GAST, KCNIP1, CLDN7, CAMP, IL27RA, S100A8, MEMO1, H4C1, MAZ, CAMK4, CNTF, EPHB1,
PRLR, TLR4, TNFRSF21, PFN1, EIF4G2, NPAS4, GPER1, ETS1, OBP2B, STK3, RPS3, IFNA21, CD99, TXNIP, CCL3L1, PCBP2, ING1, ACACA, PPARG, TERT, GABRA1, BIRC8, GRIN1, SPP1, IRF8,
IL6ST, MAP2K4, C1QA, PTTG3P, MYCN, SLC16A3, TRAC, TRIM24, MYD88, VDR, NGF, CEBPE, LMNB1, ZC3H12A, SUPT16H, IL13RA2, CEBPA, CASP3, NELFB, PTPA, BTRC, FLT3LG, JAK1, IL22, OLIG2,
PRL, ADRA1D, HOXA5, LHX2, PRNP, NKX3-1, FN1, DNMT3A, MED13, MATK, TADA3, EIF2AK4, FOXP1, PTPRJ, IGFBP2, PADI2, ATF7, ATP2A2, UCP2, SNCA, NR1I3, RAC2, BARX2, SOX6, NANOGP1,
STK4, ZMIZ1, EEF1A1, CSF2RA, FAS, PLSCR1, CCL18, LCN2, NBN, CHI3L1, FOXL2, DNAJB4, SERPINE2, CTSS, DMD, BLVRA, NRG1, ISL1, CDH1, OBP2A, GHR, RPL11, EGFR, PTTG2, AMD1,
ELOA, KAT5, DCN, CFB, FKBP1C, CHRNA3, MAP2K7, HSD17B4, IGF1R, TYROBP, NREP, GADD45GIP1, CRTC3, PPP1R15A, TTN, GATA3, MAGED1, HUS1, KLF3, NFATC1, STAG1, PPARGC1B, HOXD10, OLR1, SREBF2,
KDM1A, ELF4, ZFP36L2, CFL1, SOCS3, ADORA3, IL1A, CCR5, CARTPT, FCGR1A, PRKAA2, CDKN1B, TGFBR1, PRKCD, VCAN, TFCP2, F3, ECSIT, CTCF, RB1CC1, DDX24, RORA, PPP1CA, MYB, INSIG1,
ZBTB16, HOXA10, IFNL3, PRKAA1, THRA, PIAS3, MYF5, CNOT7, MAPK8, PAX3, RETNLB, NFATC3, PHLPP1, AGT, CHADL, KRIT1, WWOX, GNB1, H4C9, MAPK1, H4C5, PLAT, S100A9, RPS6KA5, IFNL2,
LCAT, NFKB2, KCNIP2, RBL2, ATF1, HGF, GRM2, TRIB3, MAPK7, SP4, ARG1, CDC42, GNA15, IL5, SMARCA4, CSF2RB, PEBP1, SATB1, FRMD6, SMARCA1, IFNE, TXK, ALDH1A2, IPMK, FHIT,
HTT, TCP1, IL7, AURKB, TLR3, CHUK, TLR7, CASZ1, GNA11, ELAVL4
